Disease: immunodeficiency with hyper IgM type 3
Species: Homo sapiens
Database: Alliance of Genome Resources disease annotations
Description: A hyper IgM syndrome that has material basis in mutation in the TNFRSF5 gene, resulting in type 3 hyper-IgM immunodeficiency that is characterized by an inability of B cells to undergo isotype switching, an inability to mount an antibody-specific immune response, and a lack of germinal center formation.
Identifier: DOID:0060023
Synonyms: CD40 deficiency; CD40-RELATED CONDITION; HIGM3; HIGM3 syndrome; Hyper IgM Immunodeficiency Syndrome Type 3; hyper IgM syndrome 3
Parent terms: is a autosomal recessive disease; is a hyper IgM syndrome; is a combined T cell and B cell immunodeficiency
Evidence codes: IAGP association of genotype and phenotype

Associated genes (1):
- CD40 (CD40 molecule): implicated, IAGP
